# GO0060976 coronary vasculature development

Organism: Mus musculus
Source: miEAA, miRWalk GO mature

microRNAs (5):
mmu-let-7b-5p mmu-miR-124-3p mmu-miR-181a-5p mmu-miR-340-5p mmu-miR-9-5p
